# ZNF44 (zinc finger protein 44)

Organism: Homo sapiens
Source: ChEA3 tissue library, osteoblast
Content: genes co-expressed with the factor in samples of this tissue

Co-expressed genes (300):
ZNF441, NPIPB4, BMS1P1, ZNF841, CCDC144BP, SPPL2A, NPHP3, BMS1P2, DOP1A, DDHD1, BRAF, UBN2, MON2, ZNF225, DOCK5, BRD10, BCLAF3, DENND2C, ZNF333, GON4L, SLC35A3, RUFY2, ANKRD12, HEATR5B, RP11-632K20.7,
ZNF148, AGO4, DDHD2, ZNF160, SNX14, DMXL1, PHC3, ZNF800, PAN3, EFCAB6, AKAP9, ZNF667, UBE2Q2P1, GOLGB1, SAMD8, ARID4B, FBXL17, ZNF12, ZSCAN30, RUFY3, ZNF638, ATOSA, USP34, RABGEF1, ZNF470,
TMEM67, KMT2E, RCOR3, RALGAPA1, ZNF224, SLC25A36, ZNF708, POLI, PFN1P2, AC024560.3, MKLN1, ZDHHC21, SNX30, PDCD6IP, ESR1, GOLGA2P11, ZMYM6, TAOK1, ATP11B, INO80D, NEK7, RP11-274B21.1, ZNF773, AC063976.7, BMPR2,
TRPC1, CPLANE1, TMEM106B, MAP3K2, SNX13, ARFGEF1, SPOPL, VPS13A, HYCC2, ZNF529, ZXDB, DHX32, SKIL, DENND1B, CPN2, ZBTB1, DGKE, RNPC3, FRS2, WDFY3, DNAH1, NAALADL2, RP11-792A8.3, PEX1, ZNF439,
NBPF12, HOOK3, SETX, SLC16A4, XRN1, HECTD1, KIAA0753, NOTCH2, ZNF292, N4BP2L2, GOLM2, NHLRC2, MPDZ, UBE4A, ARID4A, BRWD1, GLG1, KRIT1, RASSF9, OGA, BMPR1A, GLS, ZNF780B, KMT2C, CCDC180,
ZNF91, ZMYM5, TENT2, TEX35, ACOX2, GPATCH2L, NFX1, ANKRD36, CYP46A1, KDM4C, SCAF8, FGF14, BLTP1, KCTD18, RAB11FIP1P1, LONP2, TTC34, BPTF, ANKIB1, UBR2, LRP2BP, PCNX1, ZNF417, ZKSCAN8, FAT1,
MTX3, VPS13B, ZFP90, TTBK2, AKAP11, PARGP1, FNBP4, GPR83, BTAF1, FBXO25, ZC3H11A, ZNF846, ZNF559, DST, ACVR2A, CHIC1, RBM26, ITSN2, CASK, ZNF234, NF1, RIMKLBP2, DMTF1, SPG11, TRIM33,
TNKS, ZMYM2, CFL1P1, TECRL, ZNF135, FER, RPS6KA3, TAF1, SOS1, ASH1L, TRAPPC11, ZNF75A, BMS1P4, SCAF11, SEL1L, ZNF528, REST, MORC3, LPGAT1, ELK4, AFF4, ZYG11B, OSMR, PPP4R1L, PPM1A,
ZKSCAN1, SMG1, LASP1NB, S100PBP, PCNX4, VCPIP1, DENND4C, IQSEC1, PP2D1, HACE1, ALPK2, MED13, BMI1, NKTR, FBXL20, FNDC3B, ZBTB11, ARHGAP32, RP11-266K4.1, SOS2, TMED10, SCART1, SNX25, ZBTB37, HCFC2,
ANKRD26, TDRD3, ZFP28, ZNF615, RIOK3, VPS54, CCDC80, LMBR1, FKBP9, MYO9A, SYNE1, ZNF776, MYSM1, KLF8, SLC30A7, CLN5, OR2C3, CEP85L, SENP6, ZC3H14, ERCC5, BNIP2, FAM20B, SHPRH, WDR26,
ZNF606, RP4-777O23.3, PURA, ZNF585B, ZNF655, USP45, CASD1, C4orf17, PHLPP2, DCDC2B, ATRX, ATG14, ESYT2, ZNF264, FAM13B, MBD5, LRRC37A2, TRIM13, PLEKHH2, SERAC1, ZFYVE9, ZNF570, PPIP5K1, TAB3, TARBP1,
CPNE3, ZNF329, CARF, MLH3, HMBOX1, ZNF84, ZC3H6, SH3YL1, UHRF2, ARIH1, PTAR1, RALGAPB, ATXN7, LCA5, ZNF701, RBMS3, GS1-124K5.10, PSD3, TBC1D19, STX7, RNF139, UGGT2, LMBRD2, CCDC162P, UBE3A
